# autosomal recessive distal renal tubular acidosis 3 with or without sensorineural hearing loss

Organism: Xenopus laevis
Source: Alliance of Genome Resources disease annotations
Evidence codes: IEA electronic annotation

A renal tubular transport disease characterized by the failure of the kidney to produce an appropriately acid urine in the presence of systemic metabolic acidosis or after acid loading, due to failure of hydrogen ion secretion or bicarbonate reabsorption in the distal nephron that has material basis in homozygous mutation in the ATP6N1B gene on chromosome 7q34.

Associated genes (1):
- atp6v0a4.L (ATPase H+ transporting V0 subunit a4 L homeolog): implicated via orthology, IEA based on ATP6V0A4 (Hsa)

Identifier: DOID:0061166
Synonyms: distal renal tubular acidosis 3, autosomal recessive; DRTA3; RENAL TUBULAR ACIDOSIS, DISTAL, 3, WITH OR WITHOUT SENSORINEURAL HEARING LOSS; RTADR
Parent terms: is a autosomal recessive disease; is a sensorineural hearing loss; is a Distal Renal Tubular Acidosis
